Transcription factor: CEBPG (CCAAT enhancer binding protein gamma)
Species: Homo sapiens
Database: ChEA3 tissue library, lung
Content: genes co-expressed with the factor in samples of this tissue

Co-expressed genes (300):
SLC3A2, TRIB3, TCEA1, RBCK1, XPOT, KCTD15, HKDC1, PSAT1, MTHFD2, SLC39A14, SQSTM1, AARS1, LONP1, PCDHAC2, SLC7A1, MAFG, SEC23B, KRT83, HSPA9, AKR1B10P1, ZNF146, MAPK6, HYOU1, ASNS, URI1,
SEPHS2, NR0B1, PDIA4, UBA2, NRCAM, NARS1, RSL24D1, TCEA1P3, PSMC4, HTR1D, DDRGK1, NPIPB7, AKR1C3, TRIM16, RHPN2, AIFM2, GCNT3, SLC1A5, ANKRD27, IGFBP1, DNAJC12, CLGN, IARS1, PDIA6, FBL,
NALF2, MAP3K10, MANF, DNAJB11, AMIGO2, SLC38A1, GPI, HSPA5, MARS1, RAB10, FBXO17, PREB, SRXN1, GLI1, ARSL, IGDCC4, SDF2L1, MIS12, PCDHAC1, OSGIN1, CDC25B, VN1R48P, GARS1, RSAD1, TRIM16L,
MFHAS1, SLC35B1, RP11-757O6.6, DDIT3, KRT81, UQCRFS1, EIF4EBP1, CNNM1, GNPDA1, GABRB3, SLC16A13, SELENOS, AKR1B10, LINC00328-2P, PGD, BHLHA15, SRC, CTD-2269E23.4, OSGIN2, GSK3A, PCK2, STT3B, RPS16, TIMP4, SLC10A4,
HSP90B1, MSTO1, FADS1, SPR, MRPS35, TBX18, TNFRSF10B, SCD, DTD1, RP11-496I2.5, CNTN1, YARS1, SLC4A2, TMED2, FAM131C, LSM14A, SNRPA, AAGAB, ZNF777, STEAP1, TSSK5P, PSMD8, CPLX2, EFL1, EIF3K,
SMYD5, RNF187, CSGALNACT1, HSPA13, TDP2, OSBP, UNC13A, ECH1, SAE1, MSTO2P, MTFR1, CANX, DERL2, EIF2S2, ATP8A2P1, PHKA1, RAB3IL1, LGR4, PPIB, MAF1, RP11-49I11.2, BOD1, CH17-296N19.1, MAP7, C5,
GSR, IDH1, OR1F1, PYCR1, SHMT2, CNIH1, G6PD, GRWD1, SARS2, CYB5B, NT5C3B, SCARB1, AIFM1, PNMA6A, SLC7A5, SMKR1, NECAB2, SLC45A4, UGDH, CD99L2, SNRPB, KIAA1549, PIR, TSKU, LRRC59,
ATP2A2, PVR, TWNK, ERMP1, FOXD3, MDH2, SIGMAR1, FA2H, NFKBIB, JADE3, TRAF2, GCLC, SEL1L, POR, MRPS16, PPP2R2C, SYVN1, TBCB, GHITM, ME1, UTP18, PRYP1, GOT1, ATP2B1, EGLN1,
ASPNAT, HCN2, AHCY, PIGO, BLVRB, RASSF10, NIPA2, TMEM147, NACA, TFG, GIT1, AEN, FADS2, IBTK, VBP1, IGFL1P1, DUSP4, ACBD5, SLC7A11, GPX2, LTAP1, STK32C, SNORC, AC007326.9, NQO1,
FAM169A, FICD, RPP25, PATL1, GFPT1, TVP23C-CDRT4, NPY4R2, KCMF1, LMAN2, EXOSC5, EMC7, FAM81A, MYO1E, GRAMD1A, F7, RPS19, SLC33A2, UBQLN1, NEK4P2, AGPAT5, ENTPD6, SEC11A, AGR2, SACK1G, CA12,
ISOC2, SOX12, MRM1, RP11-495P10.9, ATF4, ZNF768, UBE2Z, MRPS26, NFE2L1, PCBD1, ZCCHC3, ASB7, TMEM97, SSRP1, SUPT5H, MSC, RPLP0, POLRMT, DHX34, RPS17, YDJC, CCDC97, CTDNEP1, RFK, TBL1X,
EDA2R, SMOC1, SLC35F3, GOLGA8T, PRAG1, ESRRA, SLC35F6, YTHDF1, UCK2, SQLE, RPL4, RPS5, PAF1, ACSL3, GNAI1, C1QBP, MAP2K6, DBNDD1, RPL18, KRT10, ALKBH2, ARFIP2, PDHA1, APOH, NPY4R
